hoxc4
Homo sapiens, Harmonizome dataset GeneRIF Biological Term Annotations

homeobox C4. This gene belongs to the homeobox family of genes. The homeobox genes encode a highly conserved family of transcription factors that play an important role in morphogenesis in all multicellular organisms. Mammals possess four similar homeobox gene clusters, HOXA, HOXB, HOXC and HOXD, which are located on different chromosomes and consist of 9 to 11 genes arranged in tandem. This gene, HOXC4, is one of several homeobox HOXC genes located in a cluster on chromosome 12. Three genes, HOXC5, HOXC4 and HOXC6, share a 5' non-coding exon. Transcripts may include the shared exon spliced to the gene-specific exons, or they may include only the gene-specific exons. Two alternatively spliced variants that encode the same protein have been described for HOXC4. Transcript variant one includes the shared exon, and transcript variant two includes only gene-specific exons. [provided by RefSeq, Jul 2008] (NCBI Entrez Gene Database, 3221)

Set type: biological term
Association: gene-biological term associations from literature-supported statements describing functions of genes
Measurement: association by literature curation

Genes (6):
AICDA ESR1 HOXB4 HOXC4 HOXC6 POU2F1
